# INPP5D

Organism: Homo sapiens
Source: Harmonizome dataset Pathway Commons Protein-Protein Interactions
Set type: interacting protein
Association: protein-protein associations from low-throughput or high-throughput protein-protein interaction data
Measurement: association by data aggregation

inositol polyphosphate-5-phosphatase, 145kDa. This gene is a member of the inositol polyphosphate-5-phosphatase (INPP5) family and encodes a protein with an N-terminal SH2 domain, an inositol phosphatase domain, and two C-terminal protein interaction domains. Expression of this protein is restricted to hematopoietic cells where its movement from the cytosol to the plasma membrane is mediated by tyrosine phosphorylation. At the plasma membrane, the protein hydrolyzes the 5' phosphate from phosphatidylinositol (3,4,5)-trisphosphate and inositol-1,3,4,5-tetrakisphosphate, thereby affecting multiple signaling pathways. The protein is also partly localized to the nucleus, where it may be involved in nuclear inositol phosphate signaling processes. Overall, the protein functions as a negative regulator of myeloid cell proliferation and survival. Mutations in this gene are associated with defects and cancers of the immune system. Alternative splicing of this gene results in multiple transcript variants. [provided by RefSeq, Feb 2014] (NCBI Entrez Gene Database, 3635)

Genes (157):
ABI1 ABI2 ACTB ACTG1 ACTR2 ACTR3 ALDH3A2 ARAP1 ARL1 ARMC10 ARPC1A ARPC2 ARPC3 ARPC4 ARPC5 ATP12A ATP5MF BAIAP2 BCR BRK1 BTK CBL CD22 CD2AP CD300LF
CD79A CD79B CD84 CDC42 CDK5RAP3 CLEC4M CLYBL CPSF6 CRKL CSF1R CSF3R CYFIP2 DAB1 DAB2 DAPP1 DNAJB12 DOK1 DOK2 DOK3 EEF1A1 EPOR FAAH FAHD1 FAM234A FAS
FCGR2B FECH FGR FLOT2 FLT3 FOLH1 GAB1 GAB2 GRB2 H2AC13 HCK HRAS HSPA1B HSPA8 HSPB1 IL4R IMPDH2 INPPL1 INS INSR IRAG1 IRAK2 IRS1 JAK1 JAK3
KBTBD3 KIT KRT10 LAMTOR1 LILRB4 LMNA LONP1 LRRK1 LYN MET MME MRPL44 MRPS25 MTDH MTHFD1 MYH9 MYO10 NCK1 NCKAP1 NCKIPSD NDUFA10 NDUFA9 NDUFB4 NHERF1 NNT
NOLC1 NUCKS1 OPA1 PCNA PDIA5 PECAM1 PIK3R1 PLCG1 PLEKHA1 PLEKHA2 POTEH PRKCB PRKCD PTPN11 PTPN18 RAC1 RAF1 RAP2B RBM39 RPL30 RPS10 RPS23 RUVBL1 RUVBL2 SACK1F
SDF4 SH2D1B SH3KBP1 SHC1 SLAMF1 SLC16A1 SRSF11 SSR4 SYK TGFB1I1 TM9SF1 TMT1A TNFRSF1A TNPO1 TRIP10 TUBB8 UBAC2 UBASH3B UBC UTRN VDAC2 WAS WASF1 WASF2 WASF3
WASL WIPF1 WIPF2 XIAP XRCC5 ZDHHC17 ZMPSTE24

Link: http://www.ncbi.nlm.nih.gov/gene/3635
